Panstreptin
Homo sapiens, DSigDB

Evidence: PubChem bioassay activity

Targets (1):
- ESR1 (estrogen receptor 1): Potency 11.8832 uM
